# cytosolic tRNA wobble base thiouridylase complex

Organism: Drosophila melanogaster
Source: Gene Ontology annotations
Aspect: cellular component
Evidence codes: IBA biological aspect of ancestor; ISS sequence or structural similarity

A complex of two proteins involved in the thiolation of uridine 34 (U34) of tRNAs decoding two-family box triplets.

Genes annotated directly (2):
- Ctu1 (Cytosolic thiouridylase subunit 1): part of, IBA
- Ctu2 (Cytosolic thiouridylase subunit 2): part of, ISS

Identifier: GO:0002144
Parent terms: is a intracellular protein-containing complex; is a sulfurtransferase complex
